# carboxypeptidase activity

Organism: Gallus gallus
Source: Gene Ontology annotations
Aspect: molecular function
Evidence codes: IBA biological aspect of ancestor; IEA electronic annotation

Catalysis of the hydrolysis of a single C-terminal amino acid residue from a polypeptide chain.

Genes annotated directly (2):
- NAALAD2 (N-acetylated alpha-linked acidic dipeptidase 2): enables, IBA; IEA
- FOLH1 (folate hydrolase 1): enables, IBA; IEA

Genes annotated directly: enables, IEA (8):
- ACE2 (angiotensin I converting enzyme 2)
- CPA2 (carboxypeptidase A2)
- CPA6 (carboxypeptidase A6)
- CPB1 (carboxypeptidase B1)
- CPE (carboxypeptidase E)
- CPN1 (carboxypeptidase N subunit 1)
- CPZ (carboxypeptidase Z)
- CTSZ (cathepsin Z)

Further genes annotated to more specific terms (24):
- A0A8V0YKJ6
- A0A8V1AEI1
- AGBL1 (ATP/GTP binding protein like 1)
- AGBL2 (ATP/GTP binding protein like 2)
- AGBL3 (ATP/GTP binding protein like 3)
- AGBL5 (ATP/GTP binding protein like 5)
- AGTPBP1 (ATP/GTP binding protein 1)
- CPA1 (carboxypeptidase A1)
- CPA5 (carboxypeptidase A5)
- CPB2 (carboxypeptidase B2)
- CPD (carboxypeptidase D)
- CPM (carboxypeptidase M)
- CPO (carboxypeptidase O)
- CPXM1 (carboxypeptidase X, M14 family member 1)
- CPXM2 (carboxypeptidase X, M14 family member 2)
- CTSA (cathepsin A)
- MATCAP1 (microtubule associated tyrosine carboxypeptidase 1)
- MINDY1 (MINDY lysine 48 deubiquitinase 1)
- MINDY2 (MINDY lysine 48 deubiquitinase 2)
- PRCP (prolylcarboxypeptidase)
- PREP (prolyl endopeptidase)
- SCPEP1 (serine carboxypeptidase 1)
- VASH1 (vasohibin 1)
- VASH2 (vasohibin 2)

Identifier: GO:0004180
Parent terms: is a exopeptidase activity
Child terms with annotated genes: metallocarboxypeptidase activity (28); serine-type carboxypeptidase activity (3); cysteine-type carboxypeptidase activity (3)
